GO term: trihydroxyferuloyl spermidine:S-adenosyl-L-methionine O-methyltransferase activity
Species: Arabidopsis thaliana
Database: Gene Ontology annotations
Description: Catalysis of the transfer of a methyl group from S-adenosyl-L-methionine to the oxygen atom of a trihydroxyferuloyl spermidine molecule.
Identifier: GO:0080077
Parent terms: is a O-methyltransferase activity
Aspect: molecular function
Evidence codes: IDA direct assay

Genes annotated directly (1):
- TSM1 (S-adenosyl-L-methionine-dependent methyltransferases superfamily protein): enables, IDA PMID:19077165
